Gene set: PMC5270455 F4
Species: Homo sapiens
Database: Enrichr library PFOCR Pathways 2023
Study: PMC5270455
Set type: genes read from a pathway figure of a published paper
Resource: https://pfocr.wikipathways.org/

Genes (9):
CDK2, EDNRA, EGFR, FGFR1, HDAC5, IGF1R, PDGFRB, PSMB5, RAF1
